Organism: Macaca mulatta
Source: Gene Ontology annotations
Aspect: biological process
Evidence codes: IBA biological aspect of ancestor; IEA electronic annotation

Genes annotated directly (1):
- CD4 (CD4 molecule): involved in, IBA; IEA

GO term: helper T cell enhancement of adaptive immune response
Positive regulation of an adaptive immune response mediated via cytokine production by helper T cell.
Identifier: GO:0035397
Synonyms: provision of T cell help
Parent terms: is a positive regulation of adaptive immune response based on somatic recombination of immune receptors built from immunoglobulin superfamily domains
